Organism: Homo sapiens
Source: Harmonizome dataset GO Molecular Function Annotations 2023
Set type: molecular function
Association: gene-molecular function associations from curated gene annotations
Measurement: association by literature curation

Genes (7):
- GBA3 (glucosylceramidase beta 3 (gene/pseudogene))
- GLB1L3 (galactosidase beta 1 like 3)
- GLB1L (galactosidase beta 1 like)
- GLB1 (galactosidase beta 1)
- GLB1L2 (galactosidase beta 1 like 2)
- GLA (galactosidase alpha)
- NAGA (alpha-N-acetylgalactosaminidase)

Gene set: galactosidase activity
Catalysis of the hydrolysis of galactosyl compounds, substances containing a group derived from a cyclic form of galactose or a galactose derivative. (Gene Ontology, GO_0015925)
Link: http://amigo.geneontology.org/amigo/term/GO:0015925
